cellular response to dopamine
Canis lupus familiaris, Gene Ontology annotations

Any process that results in a change in state or activity of a cell (in terms of movement, secretion, enzyme production, gene expression, etc.) as a result of a dopamine stimulus.

Identifier: GO:1903351
Parent terms: is a cellular response to catecholamine stimulus; is a response to dopamine
Child terms with annotated genes: serotonin receptor signaling pathway (12); G protein-coupled dopamine receptor signaling pathway (15)
Aspect: biological process
Evidence codes: IEA electronic annotation

Genes annotated directly (2):
- TGM2 (transglutaminase 2): involved in, IEA
- LRRK2 (leucine rich repeat kinase 2): involved in, IEA

Further genes annotated to more specific terms (26):
- ADCY6 (adenylate cyclase 6)
- DRD1 (dopamine receptor D1)
- DRD2 (dopamine receptor D2)
- DRD3 (dopamine receptor D3)
- DRD4 (dopamine receptor D4)
- DRD5 (dopamine receptor D5)
- GNA11 (G protein subunit alpha 11)
- GNA14 (G protein subunit alpha 14)
- GNA15 (G protein subunit alpha 15)
- GNAI1 (G protein subunit alpha i1)
- GNAI3 (G protein subunit alpha i3)
- GNAL (G protein subunit alpha L)
- GNAO1 (G protein subunit alpha o1)
- GNAS (GNAS complex locus)
- HTR1A (5-hydroxytryptamine receptor 1A)
- HTR2A (5-hydroxytryptamine receptor 2A)
- HTR2B (5-hydroxytryptamine receptor 2B)
- HTR2C (5-hydroxytryptamine receptor 2C)
- HTR3A (5-hydroxytryptamine receptor 3A)
- HTR3B (5-hydroxytryptamine receptor 3B)
- HTR3C (5-hydroxytryptamine receptor 3C)
- HTR3E
- HTR7 (5-hydroxytryptamine receptor 7)
- LOC478649 (5-hydroxytryptamine receptor 3C-like)
- LOC488101 (5-hydroxytryptamine receptor 3C-like)
- SLC1A1 (solute carrier family 1 member 1)
